Organism: Mus musculus
Source: Mouse Genome Informatics, Mammalian Phenotype annotations of single-gene genotypes

Genes whose perturbation gives this phenotype (7):
- Id3 (inhibitor of DNA binding 3): Id3<tm2.1Cmu>/Id3<tm2.1Cmu> PMID:21857655
- Tnip1 (TNFAIP3 interacting protein 1): Tnip1<tm1.1Pcoh>/Tnip1<tm1.1Pcoh> PMID:21606507
- Rinl (Ras and Rab interactor-like): Rinl<tm1.1Boun>/Rinl<tm1.1Boun> PMID:37703004
- Rc3h1 (RING CCCH (C3H) domains 1): Rc3h1<san>/Rc3h1<+> PMID:22700722; Rc3h1<tm1.2Cgv>/Rc3h1<san> PMID:23583642
- Scarf1 (scavenger receptor class F, member 1): Scarf1<tm1Tkms>/Scarf1<tm1Tkms> PMID:23892722
- Pnp (purine-nucleoside phosphorylase): Pnp<bata>/Pnp<bata>
- Tlr7 (toll-like receptor 7): Tlr7<em2Anu>/Tlr7<em2Anu> PMID:35477763; Tlr7<em2Anu>/Tlr7<+> PMID:35477763; Tlr7<em2Anu>/Y PMID:35477763

Phenotype: increased T follicular helper cell number
greater number of the CD4-positive, CXCR5-positive, CCR7-negative alpha-beta T cells located in follicles of secondary lymph nodes that expresses high levels of BCL-6, ICOS and PD1 and stimulate follicular B cells to undergo class-switching and antibody production
Identifier: MP:0010186
Parent terms: is a increased CD4-positive, alpha-beta T cell number; is a abnormal T follicular helper cell number; is a increased T-helper cell number
